Resolution of Sister Chromatid Cohesion
Homo sapiens, miEAA, miRPathDB Reactome mature

microRNAs (23):
- hsa-miR-125a-5p
- hsa-miR-149-5p
- hsa-miR-16-5p
- hsa-miR-1911-5p
- hsa-miR-192-5p
- hsa-miR-193b-3p
- hsa-miR-215-5p
- hsa-miR-216b-5p
- hsa-miR-3613-3p
- hsa-miR-371b-3p
- hsa-miR-3977
- hsa-miR-423-3p
- hsa-miR-483-3p
- hsa-miR-5003-5p
- hsa-miR-548b-3p
- hsa-miR-605-5p
- hsa-miR-633
- hsa-miR-6507-3p
- hsa-miR-6750-5p
- hsa-miR-6822-5p
- hsa-miR-885-5p
- hsa-miR-92a-1-5p
- hsa-miR-92a-3p
